# Type I pneumocyte - Respiratory System

Organism: Homo sapiens
Source: Enrichr library HuBMAP ASCTplusB augmented 2022
Set type: marker genes of a cell type
Resource: https://hubmapconsortium.github.io/ccf-asct-reporter/

Genes (102):
CYB5A, LNX2, KIRREL1, PLEKHH2, FHDC1, DAPK2, SELENBP1, HSD17B6, OSMR, SH3D19, TEAD1, FZD6, CCND1, SULT1A2, EPHB4, PTPN21, STARD13, TGFB2, CPAMD8, ARSJ, EXPH5, LMCD1, NTN4, LAMB2, EPHA2,
FERMT2, CAV1, SYT15, FAT4, ADIRF, EMP2, AJUBA, RAI14, ESYT3, TMT1A, PLS3, ATP11A, YAP1, CAVIN1, PXMP4, CNN3, NR2F2, EFEMP1, SMARCA1, TRIM56, RTKN2, RAB11FIP1, ETV5, USP54, EHD2,
ARPIN, CGNL1, ATP2C2, CAV2, FSTL3, RHBDF1, HYAL1, IRS1, MTARC2, TM4SF1, PARVA, ARHGAP29, GNAI1, LAMC1, KITLG, ARHGEF26, COBLL1, CCDC68, PRICKLE1, TJP1, PPFIBP1, COL12A1, MYO1B, THSD4, MET,
VEGFC, PPP1R12B, ARHGAP44, KCNS3, EGFR, KANK2, CCN1, MACROD2, PRRG4, NEDD4L, P3H2, GNG12, AMOTL2, LIFR, CRISPLD2, ARSD, CALD1, RHOBTB2, GPR157, WWTR1, NHSL1, CLDN18, CRIM1, CCN2, MMRN2,
ITGA3, BNIPL
